Organism: Rattus norvegicus
Source: Reactome, Enrichment Map gene sets
Note: members projected from human orthologs

Genes (39):
- Arhgap32 (Rho GTPase activating protein 32)
- Sowahc (sosondowah ankyrin repeat domain family member C)
- Tor1aip1 (torsin 1A interacting protein 1)
- Basp1 (brain abundant, membrane attached signal protein 1)
- Esyt1 (extended synaptotagmin 1)
- Slc4a7 (solute carrier family 4 member 7)
- Vamp3 (vesicle-associated membrane protein 3)
- Arhgap21 (Rho GTPase activating protein 21)
- Depdc1b (DEP domain containing 1B)
- Arhgap12 (Rho GTPase activating protein 12)
- Actn1 (actinin, alpha 1)
- Actb (actin, beta)
- Lmnb1 (lamin B1)
- Capzb (capping actin protein of muscle Z-line subunit beta)
- Diaph1 (diaphanous-related formin 1)
- Syde1 (synapse defective Rho GTPase activating protein 1)
- Fam169a (family with sequence similarity 169, member A)
- Cav1 (caveolin 1)
- Actg1 (actin, gamma 1)
- Myo9b (myosin IXb)
- Diaph3 (diaphanous-related formin 3)
- Baiap2l2 (BAR/IMD domain containing adaptor protein 2 like 2)
- Add3 (adducin 3)
- Vangl1 (VANGL planar cell polarity protein 1)
- Steap3 (STEAP3 metalloreductase)
- Mcam (melanoma cell adhesion molecule)
- Snap23 (synaptosome associated protein 23)
- Farp1 (FERM, ARH/RhoGEF and pleckstrin domain protein 1)
- Pik3r1 (phosphoinositide-3-kinase regulatory subunit 1)
- Arhgap5 (Rho GTPase activating protein 5)
- Pik3r2 (phosphoinositide-3-kinase regulatory subunit 2)
- Baiap2l1 (BAR/IMD domain containing adaptor protein 2 like 1)
- Rhof (ras homolog family member F, filopodia associated)
- Rab7a (RAB7A, member RAS oncogene family)
- Akap12 (A-kinase anchoring protein 12)
- Mtmr1 (myotubularin related protein 1)
- Srgap2 (SLIT-ROBO Rho GTPase activating protein 2)
- Arhgap1 (Rho GTPase activating protein 1)
- Senp1 (SUMO specific peptidase 1)

Pathway: RHOF GTPase cycle
Identifier: R-RNO-9035034.1
